Organism: Drosophila melanogaster
Source: FlyBase phenotype annotations (phenotypic class, or the anatomical structure affected)

Genes whose perturbation gives this phenotype (3):
- Pxn (Peroxidasin): Pxn<11> PMID:38000777
- sr (stripe): sr<B14.0> PMID:8957000
- Ubx (Ultrabithorax): Ubx<bx-3> PMID:9310328; Ubx<abx-1> PMID:9310328; Ubx<pbx-1> PMID:9310328

Further genes annotated to more specific terms (168):
N, bas, Fas3, Dhpr, fln, ifm(2)RS5, Actn, Spg7, TfAP-2, ush, Swg, ewg, dao, Creld, Mp, Crtc, Sply, Wnt2, Sirt1, whd, HDAC6, vtw, Cip4, Chsy, Atpalpha,
ifm(2)RS6, vg, KCNQ, SERCA, ifm(2)RS11, eas, mir-34, Dfd, Taz, Chro, mir-980, ifm(2)RS2, sesB, Lsd-2, cac, ifm(2)RS4, shakB, ifm(2)RU6, CG2076, sd, Fhos, mt:CoI, Mul1, DAAM, CG32121,
sgll, ifm(2)RS14, Ndg, fru, Obsc, Strn-Mlck, clu, ifm(2)RU8, ifm(2)RS10, ifm(2)RU7, ebd2, CPT2, Smn, Mef2, fldA, dpp, ben, stnA, rho-7, mib2, Atg101, Opa1, ifm(2)RU486, Gyf, pigs,
mcd1, wupA, msi, mt:ATPase6, hpo, Atg8a, scat, Cisd2, Scgdelta, dsx, YME1L, ref(2)P, stmA, Zasp67, fbl, ChAT, Pkcdelta, l(1)16Fe, cv, ifm(2)RS13, Sod1, srl, hys, drpr, Rrp4,
ifm(2)RU3, east, ifm(2)RU536, Zasp52, slo, sls, Diedel, Sh, Con, ifm(2)RS3, para, VAChT, ifm(2)RS12, rumi, SdhB, aperC, myd, mcd2, wap, lbe, ifm(2)RU4, ap, Amph, bru1, flw,
cher, Zasp66, CG46280, Brkd, tmod, Cf2, Rab32, comt, br, ifm(2)RS1, CrebB, Vps24, ifm(2)RS9, ifm(2)RU664, sei, mys, Svip, Act88F, Lsd-1, Pink1, Col4a1, up, park, Ubc87F, Chchd2,
Flutter, CG10948, Sema1a, Tm2, nAChRalpha6, lin-28, CanB2, Dys, Mhc, amx, Mlc2, ifm(2)RU5, fliI, ebd1, twi, porin, PheRS-m, Dg

Phenotype: adult muscle system
Muscle system of the adult.
Identifier: FBbt:00003218
Parent terms: is a muscle system; part of adult
Child terms with annotated genes: adult muscle cell (159); adult somatic muscle (160)
